# 15200956

Organism: Arabidopsis thaliana
Source: miEAA, miRBase Pubmed precursor

microRNAs (49):
ath-MIR156g, ath-MIR156h, ath-MIR158b, ath-MIR159c, ath-MIR164c, ath-MIR167c, ath-MIR167d, ath-MIR169b, ath-MIR169c, ath-MIR169d, ath-MIR169e, ath-MIR169f, ath-MIR169g, ath-MIR169h, ath-MIR169i, ath-MIR169j, ath-MIR169k, ath-MIR169l, ath-MIR169m, ath-MIR169n, ath-MIR171b, ath-MIR171c, ath-MIR172c, ath-MIR172d, ath-MIR172e,
ath-MIR319c, ath-MIR393a, ath-MIR393b, ath-MIR394a, ath-MIR394b, ath-MIR395a, ath-MIR395b, ath-MIR395c, ath-MIR395d, ath-MIR395e, ath-MIR395f, ath-MIR396a, ath-MIR396b, ath-MIR397a, ath-MIR397b, ath-MIR398a, ath-MIR398b, ath-MIR398c, ath-MIR399a, ath-MIR399b, ath-MIR399c, ath-MIR399d, ath-MIR399e, ath-MIR399f
